FREM1
Homo sapiens, miEAA, miRTarBase mature

microRNAs (14):
- hsa-miR-122b-5p
- hsa-miR-1283
- hsa-miR-138-1-3p
- hsa-miR-142-3p
- hsa-miR-186-3p
- hsa-miR-335-5p
- hsa-miR-3529-3p
- hsa-miR-3618
- hsa-miR-384
- hsa-miR-4678
- hsa-miR-4761-5p
- hsa-miR-5571-3p
- hsa-miR-7975
- hsa-miR-934
